Basal cell_Breast_Human
Homo sapiens, Harmonizome dataset CellMarker Gene-Cell Type Associations

Basal cell cell from Breast tissue from Human (CL_0000646) (CellMarker)

Set type: cell type
Association: gene-cell type associations by data aggregation
Measurement: association by data aggregation

Genes (10):
ACTA2 CD24 ESR1 KIT KRT14 KRT17 KRT5 MYLK PGR SNAI2
